Skin_Dry10_181genes
Homo sapiens, GeneSigDB

Table S4. 180 genes prioritized as markers of cell line response to AZD6244 following complementary statistical and biological filtering.

Tissue: Skin
Study organism: Human
Platform: affy_U133Plus2
Source paper: PMID 20215513, TableS41

Genes (181):
LEF1, MAPK8, ERBB3, ANXA4, AMOTL2, ARHGAP12, INA, PKIG, CEBPG, BNIP3, CBX1, TFE3, CDK5R1, GPX2, TFF3, ARPC1B, LONRF3, CRYL1, FGFR1, TRIB2, TMEM87A, RRAGD, COL5A1, LGALS3, TRIM8,
TRIB1, GCNT3, LARP6, SLC10A3, LZTS1, ZMYM4, PIM1, BACE2, TYR, IRAK2, IL6, NCK1, SOX9, EPS8L3, ZRANB1, TSC22D2, SP100, CXCL2, NRP1, MYLK, FOSL2, MAP3K14, MAP2K1, LYZ, NLRP2,
EDNRB, INPP1, TRAM2, CDKN2C, IL1B, KANK1, PARP12, ABCB1, PLPP2, VPS36, TRIM2, ABCG2, BIN3, HEG1, CRIM1, COL12A1, CUL4B, ZNF639, LGALS3BP, ARHGAP29, ITPR3, DUSP6, PHF13, ERP44, FBN2,
PLAUR, RDX, MUC13, CCN1, IL6R, CLU, DAAM1, SLC7A8, ETFA, PHLDA1, FOXA2, KIF1B, EZR, SLC7A1, SLC38A5, HLTF, SPRY4, MAP7D1, ZNF106, TUBA1A, ELF1, ETV5, MTNAP1, GPNMB, PEA15,
HMCN1, RASSF3, PPP1R1B, MIPEP, CSNK1D, GAMT, CD274, LGALS4, ZNF606, TCF4, GDF15, DUSP5, G0S2, HDDC2, SLIT2, DENND5A, AGR2, FHL1, HSPA13, KLK11, STAC, COX19, PIK3C2B, MIR1182, DNMBP,
PROS1, GREM1, BTN2A1, KCNAB2, SPRY2, LONP2, CITED2, SNTB1, STXBP1, SERPINE1, ARHGEF1, SERPINB1, STAT6, BEX5, GPR176, ANKRD22, MBNL3, ETV4, DKK1, ABCF1, LOX, FXYD5, COPG2, DUSP4, GALNT11,
SLCO4A1, LTBP1, BASP1, LONRF1, NHSL1, FUT3, KCNMA1, ABHD2, MAP2K3, S100A6, CSK, DSTYK, DERA, LFNG, VEGFA, FZD2, SETDB2, PHLDB2, CEACAM5, MAP3K2, TUBB6, RAB21, TOX3, AC092143.2, VRK3,
TRIO, ZNFX1, MAPK13, MTR, CFTR, BEX1
